# cytokine receptor activity

Organism: Canis lupus familiaris
Source: Gene Ontology annotations
Aspect: molecular function
Evidence codes: IBA biological aspect of ancestor; IEA electronic annotation; ISS sequence or structural similarity

Combining with a cytokine and transmitting the signal from one side of the membrane to the other to initiate a change in cell activity.

Genes annotated directly (3):
- CD44 (CD44 molecule): enables, IEA | contributes to, IBA
- IL12RB2 (interleukin 12 receptor subunit beta 2): enables, IBA
- LIFR (LIF receptor subunit alpha): enables, IEA; IBA; ISS (part of plasma membrane signaling receptor complex)

Genes annotated directly: enables, IEA (28):
- IFNAR1 (interferon alpha and beta receptor subunit 1)
- IL7R (interleukin 7 receptor)
- EBI3 (Epstein-Barr virus induced 3)
- IL4R (interleukin 4 receptor)
- IFNAR2 (interferon alpha and beta receptor subunit 2)
- CX3CR1 (C-X3-C motif chemokine receptor 1)
- IL6ST (interleukin 6 cytokine family signal transducer)
- CNTFR (ciliary neurotrophic factor receptor)
- IL9R (interleukin 9 receptor)
- GHR (growth hormone receptor)
- PRLR (prolactin receptor)
- IL23R (interleukin 23 receptor)
- EPOR (erythropoietin receptor)
- CSF2RA (colony stimulating factor 2 receptor subunit alpha)
- CSF3R (colony stimulating factor 3 receptor)
- MPL (MPL proto-oncogene, thrombopoietin receptor)
- IL2RB (interleukin 2 receptor subunit beta)
- IL6R (interleukin 6 receptor)
- IL10RA (interleukin 10 receptor subunit alpha)
- F3 (coagulation factor III, tissue factor)
- LOC100686341 (granulocyte-macrophage colony-stimulating factor receptor subunit alpha-like)
- IL11RA (interleukin 11 receptor subunit alpha)
- IL20RA (interleukin 20 receptor subunit alpha)
- IL3RA (interleukin 3 receptor subunit alpha)
- CD74 (CD74 molecule)
- IL10RB (interleukin 10 receptor subunit beta)
- FZD4 (frizzled class receptor 4)
- IL12B (interleukin 12B)

Genes annotated directly: enables, IEA; IBA (8):
- IL2RG (interleukin 2 receptor subunit gamma)
- IFNGR1 (interferon gamma receptor 1)
- IL5RA (interleukin 5 receptor subunit alpha)
- IL13RA2 (interleukin 13 receptor subunit alpha 2)
- IL13RA1 (interleukin 13 receptor subunit alpha 1)
- CSF2RB (colony stimulating factor 2 receptor subunit beta)
- OSMR (oncostatin M receptor)
- IL21R (interleukin 21 receptor)

Genes annotated directly: enables, IBA; IEA (10):
- IL20RB (interleukin 20 receptor subunit beta)
- CRLF2 (cytokine receptor like factor 2)
- IFNGR2 (interferon gamma receptor 2)
- IL12RB1 (interleukin 12 receptor subunit beta 1)
- IL22RA2 (interleukin 22 receptor subunit alpha 2)
- IL22RA1 (interleukin 22 receptor subunit alpha 1)
- CRLF1 (cytokine receptor like factor 1)
- IL31RA (interleukin 31 receptor A)
- IFNLR1 (interferon lambda receptor 1)
- LEPR (leptin receptor)

Further genes annotated to more specific terms (48):
- A0A8I3SA57
- ACKR1 (atypical chemokine receptor 1)
- ACKR3 (atypical chemokine receptor 3)
- ACKR4 (atypical chemokine receptor 4)
- AGTR1 (angiotensin II receptor type 1)
- AGTR2 (angiotensin II receptor type 2)
- BDKRB1 (bradykinin receptor B1)
- BDKRB2 (bradykinin receptor B2)
- CCR1 (chemokine (C-C motif) receptor 1)
- CCR10 (C-C motif chemokine receptor 10)
- CCR2 (C-C motif chemokine receptor 2)
- CCR3 (C-C motif chemokine receptor 3)
- CCR4 (C-C motif chemokine receptor 4)
- CCR5 (C-C motif chemokine receptor 5)
- CCR6 (C-C motif chemokine receptor 6)
- CCR7 (C-C motif chemokine receptor 7)
- CCR9 (C-C motif chemokine receptor 9)
- CCRL2 (C-C motif chemokine receptor like 2)
- CD4 (CD4 molecule)
- CXCR2 (C-X-C motif chemokine receptor 2)
- CXCR3 (C-X-C motif chemokine receptor 3)
- CXCR4 (C-X-C motif chemokine receptor 4)
- CXCR5 (C-X-C motif chemokine receptor 5)
- CXCR6 (C-X-C motif chemokine receptor 6)
- GFRA1 (GDNF family receptor alpha 1)
- GFRA2 (GDNF family receptor alpha 2)
- GFRA4 (GDNF family receptor alpha 4)
- GFRAL (GDNF family receptor alpha like)
- GPR25 (G protein-coupled receptor 25)
- GPR75 (G protein-coupled receptor 75)
- IL15RA (interleukin 15 receptor subunit alpha)
- IL17RA (interleukin 17 receptor A)
- IL17RB (interleukin 17 receptor B)
- IL17RC (interleukin 17 receptor C)
- IL17RD (interleukin 17 receptor D)
- IL17RE (interleukin 17 receptor E)
- IL17REL (interleukin 17 receptor E like)
- IL18R1 (interleukin 18 receptor 1)
- IL18RAP (interleukin 18 receptor accessory protein)
- IL1R1 (interleukin 1 receptor type 1)
- IL1R2 (interleukin 1 receptor type 2)
- IL1RAP (interleukin 1 receptor accessory protein)
- IL27RA (interleukin 27 receptor subunit alpha)
- IL2RA (interleukin 2 receptor subunit alpha)
- IL36R (interleukin 36 receptor)
- LOC111093726 (uncharacterized LOC111093726)
- RXFP3 (relaxin family peptide receptor 3)
- XCR1 (X-C motif chemokine receptor 1)

Identifier: GO:0004896
Parent terms: is a transmembrane signaling receptor activity; is a immune receptor activity
Child terms with annotated genes: interleukin-33 receptor activity (1); ciliary neurotrophic factor receptor activity (3); erythropoietin receptor activity (1); growth hormone receptor activity (3); interferon receptor activity (2); interleukin-1 receptor activity (4); interleukin-2 receptor activity (2); interleukin-3 receptor activity (1); interleukin-4 receptor activity (1); interleukin-5 receptor activity (1); interleukin-6 receptor activity (2); interleukin-7 receptor activity (1); interleukin-9 receptor activity (1); interleukin-10 receptor activity (2); interleukin-11 receptor activity (3); oncostatin-M receptor activity (2); prolactin receptor activity (2); chemokine receptor activity (29); glial cell-derived neurotrophic factor receptor activity (4); interleukin-13 receptor activity (2); interleukin-12 receptor activity (1); interleukin-17 receptor activity (7); leptin receptor activity (1); thrombopoietin receptor activity (1); interleukin-18 receptor activity (2); interleukin-15 receptor activity (3); interleukin-16 receptor activity (1); interleukin-22 receptor activity (3); interleukin-23 receptor activity (2)
